Organism: Drosophila melanogaster
Source: FlyEnrichr library GO Biological Process GeneRIF
Set type: genes linked to the term through PubMed papers that mention both

Genes (11):
- dpp (decapentaplegic)
- PlexA (Plexin A)
- Rap1 (Rap1 GTPase)
- Nedd4 (Nedd4)
- Vha55 (Vacuolar H[+]-ATPase 55kD subunit)
- Sara (Smad anchor for receptor activation)
- Mmp2 (Matrix metalloproteinase 2)
- E(z) (Enhancer of zeste)
- brm (brahma)
- Iswi (Imitation SWI)
- Mmp1 (Matrix metalloproteinase 1)

Gene set: negative regulation of catalytic activity (GO:0043086)
